Disease: Respiratory Hypersensitivity
Species: Homo sapiens
Database: DisGeNET, curated associations
UMLS: C0035228
Class: Pathologic Function

Associated genes (22):
- CCR3 (C-C motif chemokine receptor 3): score 0.30; CTD; 1 papers
- CLDN4 (claudin 4): score 0.30; CTD; 1 papers
- CXCL1 (C-X-C motif chemokine ligand 1): score 0.30; CTD; 1 papers
- HRH1 (histamine receptor H1): score 0.30; CTD; 1 papers
- HSPA5 (heat shock protein family A (Hsp70) member 5): score 0.30; CTD; 1 papers
- IL4 (interleukin 4): score 0.30; CTD; 1 papers
- IL6 (interleukin 6): score 0.30; CTD; 1 papers
- IL15 (interleukin 15): score 0.30; CTD; 1 papers
- SERPINE1 (serpin family E member 1): score 0.30; CTD; 1 papers
- PTPN6 (protein tyrosine phosphatase non-receptor type 6): score 0.30; CTD; 1 papers
- CCL8 (C-C motif chemokine ligand 8): score 0.30; CTD; 1 papers
- CCL11 (C-C motif chemokine ligand 11): score 0.30; CTD; 1 papers
- TLR4 (toll like receptor 4): score 0.30; CTD; 1 papers
- CLDN5 (claudin 5): score 0.30; CTD; 1 papers
- TNF (tumor necrosis factor): score 0.30; CTD; 1 papers
- UPP1 (uridine phosphorylase 1): score 0.30; CTD; 1 papers
- VEGFA (vascular endothelial growth factor A): score 0.30; CTD; 1 papers
- SLC30A4 (solute carrier family 30 member 4): score 0.30; CTD; 1 papers
- SLC39A14 (solute carrier family 39 member 14): score 0.30; CTD; 1 papers
- SLC39A1 (solute carrier family 39 member 1): score 0.30; CTD; 1 papers
- SLC39A4 (solute carrier family 39 member 4): score 0.30; CTD; 1 papers
- TSLP (thymic stromal lymphopoietin): score 0.30; CTD; 1 papers
